Organism: Homo sapiens
Source: miEAA, miRWalk GO mature

microRNAs (18):
hsa-let-7a-5p, hsa-let-7b-5p, hsa-let-7c-5p, hsa-miR-124-3p, hsa-miR-125b-5p, hsa-miR-128-3p, hsa-miR-135a-5p, hsa-miR-155-5p, hsa-miR-186-5p, hsa-miR-199a-5p, hsa-miR-26b-5p, hsa-miR-30a-5p, hsa-miR-331-3p, hsa-miR-335-5p, hsa-miR-340-3p, hsa-miR-346, hsa-miR-615-3p, hsa-miR-99b-3p

microRNA set: GO0019370 leukotriene biosynthetic process
